Organism: Mus musculus
Source: miEAA, GO Annotations indirect mature

microRNAs (146):
mmu-let-7e-5p, mmu-miR-292a-5p, mmu-miR-34b-5p, mmu-miR-223-3p, mmu-miR-3089-5p, mmu-miR-883b-3p, mmu-miR-466n-3p, mmu-miR-466m-3p, mmu-miR-546, mmu-miR-466i-5p, mmu-miR-383-5p, mmu-miR-92a-3p, mmu-miR-1949, mmu-miR-5119, mmu-miR-25-3p, mmu-miR-1a-3p, mmu-miR-150-5p, mmu-let-7c-5p, mmu-miR-24-3p, mmu-miR-883a-3p, mmu-miR-224-5p, mmu-miR-495-3p, mmu-miR-297a-5p, mmu-miR-190a-5p, mmu-miR-466i-3p,
mmu-miR-3102-3p, mmu-miR-466p-3p, mmu-miR-666-3p, mmu-miR-92b-3p, mmu-miR-669b-5p, mmu-miR-181a-5p, mmu-miR-125b-5p, mmu-miR-344d-3p, mmu-miR-410-5p, mmu-miR-3065-5p, mmu-miR-679-3p, mmu-miR-329-3p, mmu-miR-466o-3p, mmu-miR-26a-5p, mmu-miR-669n, mmu-miR-3106-5p, mmu-miR-186-5p, mmu-miR-181b-5p, mmu-miR-3064-5p, mmu-let-7b-5p, mmu-miR-592-5p, mmu-miR-363-3p, mmu-let-7i-5p, mmu-miR-340-5p, mmu-miR-1195,
mmu-miR-146a-5p, mmu-miR-466n-5p, mmu-miR-703, mmu-miR-122-5p, mmu-miR-5114, mmu-miR-370-3p, mmu-miR-5127, mmu-miR-188-5p, mmu-miR-466k, mmu-miR-1964-5p, mmu-miR-142a-3p, mmu-miR-93-5p, mmu-miR-466a-3p, mmu-miR-20a-5p, mmu-miR-125b-2-3p, mmu-miR-452-3p, mmu-miR-3074-5p, mmu-miR-875-5p, mmu-miR-694, mmu-miR-664-3p, mmu-miR-19b-3p, mmu-miR-876-5p, mmu-miR-98-5p, mmu-miR-466l-3p, mmu-miR-20b-5p,
mmu-miR-1894-5p, mmu-miR-350-3p, mmu-miR-1b-5p, mmu-miR-466f-3p, mmu-miR-466e-3p, mmu-miR-99b-5p, mmu-miR-378a-3p, mmu-miR-136-5p, mmu-miR-410-3p, mmu-miR-467f, mmu-miR-124-3p, mmu-miR-1199-5p, mmu-miR-290a-5p, mmu-miR-17-5p, mmu-miR-466l-5p, mmu-miR-297b-3p, mmu-miR-466d-5p, mmu-miR-717, mmu-miR-185-5p, mmu-miR-3473c, mmu-miR-29b-1-5p, mmu-miR-362-5p, mmu-let-7a-5p, mmu-miR-31-5p, mmu-miR-883a-5p,
mmu-miR-674-5p, mmu-miR-615-5p, mmu-miR-15a-5p, mmu-miR-3059-5p, mmu-miR-324-3p, mmu-miR-9-5p, mmu-miR-466d-3p, mmu-miR-7a-5p, mmu-miR-106a-5p, mmu-miR-491-5p, mmu-miR-3473a, mmu-miR-1192, mmu-miR-532-3p, mmu-miR-377-3p, mmu-miR-3085-3p, mmu-miR-3470a, mmu-miR-882, mmu-miR-1198-5p, mmu-miR-129-5p, mmu-miR-3063-3p, mmu-miR-1298-5p, mmu-miR-695, mmu-miR-206-3p, mmu-miR-421-5p, mmu-miR-3108-5p,
mmu-miR-669m-3p, mmu-miR-3092-3p, mmu-miR-362-3p, mmu-miR-484, mmu-miR-3473d, mmu-miR-30e-5p, mmu-miR-149-5p, mmu-miR-344e-3p, mmu-miR-1931, mmu-miR-7b-5p, mmu-miR-132-3p, mmu-miR-155-5p, mmu-miR-466c-3p, mmu-miR-467g, mmu-miR-590-3p, mmu-miR-758-3p, mmu-miR-367-3p, mmu-miR-466b-3p, mmu-miR-32-5p, mmu-miR-106b-5p, mmu-miR-412-5p

microRNA set: positive regulation of translation (GO:0045727)
